GO term: retinal blood vessel morphogenesis
Species: Canis lupus familiaris
Database: Gene Ontology annotations
Description: The process whose specific outcome is the progression of a blood vessel of the retina over time, from its formation to the mature structure.
Identifier: GO:0061304
Parent terms: is a blood vessel morphogenesis; is a retina vasculature morphogenesis in camera-type eye
Aspect: biological process
Evidence codes: IEA electronic annotation

Genes annotated directly (3):
- COL4A1 (collagen type IV alpha 1 chain): involved in, IEA
- FZD4 (frizzled class receptor 4): involved in, IEA
- LRP5 (LDL receptor related protein 5): involved in, IEA
